TOR signaling
Candida tropicalis MYA-3404, Gene Ontology annotations

The series of molecular signals mediated by TOR (Target of rapamycin) proteins, members of the phosphoinositide (PI) 3-kinase related kinase (PIKK) family that act as serine/threonine kinases in response to nutrient availability or growth factors.

Identifier: GO:0031929
Synonyms: target of rapamycin signaling pathway; target of rapamycin signalling pathway; TOR signal transduction; TOR signaling pathway; TOR signalling pathway
Parent terms: is a intracellular signal transduction
Child terms with annotated genes: TORC1 signaling (1)
Aspect: biological process
Evidence codes: IEA electronic annotation

Genes annotated directly (3):
- SIT4 (type 2A-related serine/threonine-protein phosphatase): acts upstream of or within, IEA
- MDS3 (Mds3p): acts upstream of or within, IEA
- CTRG_03920 (metalloendopeptidase): acts upstream of or within, IEA

Further genes annotated to more specific terms (1):
PHO84
